PHC1
Homo sapiens, miEAA, NPInter mature

microRNAs (14):
hsa-miR-1229-3p, hsa-miR-1266-5p, hsa-miR-1302, hsa-miR-149-3p, hsa-miR-191-3p, hsa-miR-24-2-5p, hsa-miR-298, hsa-miR-3130-3p, hsa-miR-3138, hsa-miR-425-3p, hsa-miR-4298, hsa-miR-493-3p, hsa-miR-613, hsa-miR-760
